GO term: phosphatase binding
Species: Arabidopsis thaliana
Database: Gene Ontology annotations
Description: Binding to a phosphatase.
Identifier: GO:0019902
Parent terms: is a enzyme binding
Child terms with annotated genes: protein phosphatase binding (12)
Aspect: molecular function
Evidence codes: IDA direct assay; IPI physical interaction

Genes annotated directly (4):
- AT5G47060 (hypothetical protein (DUF581)): enables, IPI with PFA-DSP3 PMID:24901469; IPI with BBX21 PMID:24901469
- KIN10 (SNF1 kinase homolog 10): enables, IPI with ABI1 PMID:24179127; IPI with PP2CA PMID:24179127; IPI with PTP1 PMID:27029354
- MPK6 (MAP kinase 6): enables, IPI with PTP1 PMID:27029354
- AT5G22090 (FAF-like protein (DUF3049)): enables, IDA PMID:29618630; IPI with HAB2, HAB1, PP2CA, ABI1 PMID:29618630

Further genes annotated to more specific terms (12):
AT1G07990, AT1G30470, AT2G28360, AT3G45190, CPK21, CPK23, HDA14, INH3, OST1, OZS1, RAC10, TAP46
